# oxidized GTP and dGTP detoxification

Organism: Homo sapiens
Source: Biocyc, Enrichment Map gene sets

Genes (1):
- NUDT1 (nudix hydrolase 1)

Identifier: PWY-6502
